Organism: Homo sapiens
Source: Enrichr library Rare Diseases AutoRIF Gene Lists
Set type: genes associated with a disease
Resource: https://amp.pharm.mssm.edu/geneshot/

Genes (123):
ACR ACVR1 ADM ANG APOE APP BACE1 BAD BAX BCR BMP4 BMPR2 C2 C3 CA2 CAD CAPN3 CASP3 CAST CCL19 CCL2 CCL21 CCL4 CCR2 CCR3
CCR5 CCR7 CD14 CD163 CD19 CD28 CD34 CD4 CD68 CD80 CHD4 CIC CMAS CRP CTLA4 CX3CL1 CXCL10 CXCL9 CXCR3 DMD DYSF EXOSC10 FAS FOS FOXP3
GAN GNE HLA-A HLA-B HLA-DQA1 HLA-DQB1 HLA-DRB1 HMGB1 HMGCR HNRNPA1 HNRNPA2B1 HP ICAM1 ICOS IDE IFIH1 IL10 IL15 IL17C IL18 IL6 ITCH KIT KL KY
LMNA MAL MIF MIP MORC3 MPO MSC MSN MTM1 MTOR MUC1 MX1 MYD88 MYOD1 NODAL NOS2 NT5C1A PAH PALM PAX7 PCNA PDCD1 POLE PRKN PTGS2
REN RHO RYR2 SCT SLCO1B1 SMAD1 SQSTM1 SRI SSB STAT1 STAT3 TG TGFB1 TLR3 TLR4 TLR7 TNF TNFSF13B TRIM33 TTN VCP VWF XRCC6

Gene set: Infective myositis
